Phenotype: capillary loop nephron
Species: Danio rerio
Database: ZFIN single-gene phenotypes, by affected structure or process
Description: Developing nephron where the developing glomerular capsule has been invaded by a glomerular capillary loop called the glomerular tuft.
Identifier: ZFA:0005590
Parent terms: is a anatomical entity; is a developing mesonephric nephron
Child terms with annotated genes: glomerular capillary (3)
Aspect: zebrafish anatomy

Genes whose perturbation gives this phenotype (2):
- gla (galactosidase, alpha): (dilated) gla<huh1/huh1> (AB/TU) ZDB-PUB-220305-7
- vhl (von Hippel-Lindau tumor suppressor): (dilated) vhl<hu2117/hu2117> ZDB-PUB-180119-1; (dilated) vhl<hu2081/hu2081> ZDB-PUB-180119-1; (increased amount) vhl<hu2081/hu2081> ZDB-PUB-180119-1; 3 more

Further genes annotated to more specific terms (3):
- dbl
- ift70 (intraflagellar transport 70)
- nup107 (nucleoporin 107)
